# increased size of the cement gland

Organism: Xenopus tropicalis
Source: Xenbase phenotype annotations

An increase in the size of the cement gland.

Genes whose perturbation gives this phenotype (1):
- dkk1 (dickkopf WNT signaling pathway inhibitor 1): mRNA injection PMID:22726442

Identifier: XPO:0103374
Synonyms: enlarged cement gland
